negative regulation of telomere capping
Sus scrofa, Gene Ontology annotations

Any process that stops, prevents or reduces the frequency, rate or extent of telomere capping.

Identifier: GO:1904354
Synonyms: down regulation of telomere capping; down regulation of telomere end protection; down-regulation of telomere capping; down-regulation of telomere end protection; downregulation of telomere capping; downregulation of telomere end protection
Parent terms: is a negative regulation of telomere maintenance; is a regulation of telomere capping
Regulates: negatively regulates telomere capping
Child terms with annotated genes: negative regulation of protection from non-homologous end joining at telomere (3)
Aspect: biological process
Evidence codes: IEA electronic annotation

Genes annotated directly: involved in, IEA (4):
- ATM (ATM serine/threonine kinase)
- RAD50 (RAD50 double strand break repair protein)
- SMG6 (SMG6 nonsense mediated mRNA decay factor)
- TERF2 (telomeric repeat binding factor 2)

Further genes annotated to more specific terms (3):
XRCC1, ERCC4, ERCC1
